GO term: proton-transporting ATPase activity, rotational mechanism
Species: Macaca mulatta
Database: Gene Ontology annotations
Description: Enables the transfer of protons from one side of a membrane to the other by a rotational mechanism according to the reaction: ATP + H2O + 4 H+(in) => ADP + phosphate + 5 H+(out).
Identifier: GO:0046961
Synonyms: hydrogen ion transporting ATPase activity, rotational mechanism
Parent terms: is a proton transmembrane transporter activity; is a ATPase-coupled monoatomic cation transmembrane transporter activity; is a ATPase activity, coupled to transmembrane movement of ions, rotational mechanism
Aspect: molecular function
Evidence codes: IBA biological aspect of ancestor; IEA electronic annotation

Genes annotated directly (8):
- ATP6V0A1 (ATPase H+ transporting V0 subunit a1): enables, IEA | contributes to, IBA
- ATP6V0D1 (ATPase H+ transporting V0 subunit d1): enables, IEA | contributes to, IEA
- ATP6V0E1 (ATPase H+ transporting V0 subunit e1): enables, IEA | contributes to, IBA
- ATP6V1C1 (ATPase H+ transporting V1 subunit C1): enables, IBA; IEA
- ATP6V1C2 (ATPase H+ transporting V1 subunit C2): enables, IBA; IEA
- ATP6V1D (ATPase H+ transporting V1 subunit D): enables, IEA | contributes to, IBA
- ATP6V1E1 (ATPase H+ transporting V1 subunit E1): enables, IEA; IBA
- ATP6V1E2 (ATPase H+ transporting V1 subunit E2): enables, IBA; IEA

Genes annotated directly: contributes to, IBA | enables, IEA (8):
- F7E5P0
- TCIRG1 (T cell immune regulator 1, ATPase H+ transporting V0 subunit a3)
- ATP6V0A4 (ATPase H+ transporting V0 subunit a4)
- LOC712644
- LOC114669790
- ATP6V0A2 (ATPase H+ transporting V0 subunit a2)
- ATP6V1A (ATPase H+ transporting V1 subunit A)
- ATP6V0D2 (ATPase H+ transporting V0 subunit d2)

Genes annotated directly: enables, IEA (13):
ATP6V0B, ATP6V0C, ATP6V0E2, ATP6V1B1, ATP6V1B2, ATP6V1F, ATP6V1G1, ATP6V1G2, ATP6V1G3, ATP6V1H, DPH2, LOC107000847, LOC114677611
